protein complex organization variant
Caenorhabditis elegans, WormBase phenotype annotations

The formation, organization, or stability of a protein complex is altered in comparison to corresponding complexes in control animals.

Identifier: WBPhenotype:0002132
Parent terms: is a protein protein interaction variant
Child terms with annotated genes: intraflagellar transport complex destabilized (1)

Genes whose perturbation gives this phenotype (13):
- atfs-1 (Stress activated transcription factor atfs-1): (allele) WBPaper00046902
- clpp-1 (ATP-dependent Clp protease proteolytic subunit 1, mitochondrial): (RNAi) WBPaper00031084
- eat-18 (uncharacterized protein): (allele) WBPaper00038066
- gas-1 (putative NADH dehydrogenase): (allele) WBPaper00042217
- hsp-60 (Chaperonin homolog Hsp-60, mitochondrial;Heat shock protein 60): (RNAi) WBPaper00027723
- lev-10 (CUB domain-containing protein): (allele) WBPaper00038066
- oig-4 (Immunoglobulin domain-containing protein oig-4): (allele) WBPaper00038066
- rps-14 (Small ribosomal subunit protein uS11): (RNAi) WBPaper00034755
- spg-7 (AFG3-like protein spg-7): (RNAi) WBPaper00031084
- tfg-1 (Protein tfg-1): (RNAi) WBPaper00038310
- ubl-5 (Ubiquitin-like protein 5): (RNAi) WBPaper00027723
- ulp-2 (Ubiquitin-like protease 2;Ubiquitin-like protease family profile domain-containing protein): (RNAi) WBPaper00048594
- unc-29 (Acetylcholine receptor subunit beta-type unc-29): (allele) WBPaper00038066

Further genes annotated to more specific terms (1):
sql-1
